Organism: Arabidopsis thaliana
Source: Gene Ontology annotations
Aspect: molecular function
Evidence codes: IDA direct assay; IEA electronic annotation

Genes annotated directly (7):
- ALPHA DOX2: enables, IDA PMID:19759339; IEA
- AT1G55290 (2-oxoglutarate (2OG) and Fe(II)-dependent oxygenase superfamily protein): enables, IEA
- AT3G12900 (2-oxoglutarate (2OG) and Fe(II)-dependent oxygenase superfamily protein): enables, IDA PMID:29559590; IEA
- AT3G13610 (2-oxoglutarate (2OG) and Fe(II)-dependent oxygenase superfamily protein): enables, IDA PMID:18547395; IEA
- AT5G12270 (2-oxoglutarate (2OG) and Fe(II)-dependent oxygenase superfamily protein): enables, IEA
- DOX1 (Peroxidase superfamily protein): enables, IDA PMID:16889973; IEA
- LigB: enables, IEA

Further genes annotated to more specific terms (148):
- ACO2
- ALKBH2 (oxidoreductase, 2OG-Fe(II) oxygenase family protein)
- AOP1 (2-oxoglutarate (2OG) and Fe(II)-dependent oxygenase superfamily protein)
- AOP2 (miscRNA)
- AOP3
- ARD1
- ARD3
- ARD4 (RmlC-like cupins superfamily protein)
- AT-P4H-1 (P4H isoform 1)
- AT1G11780 (oxidoreductase, 2OG-Fe(II) oxygenase family protein)
- AT1G12010 (2-oxoglutarate (2OG) and Fe(II)-dependent oxygenase superfamily protein)
- AT1G14120 (2-oxoglutarate (2OG) and Fe(II)-dependent oxygenase superfamily protein)
- AT1G14130 (2-oxoglutarate (2OG) and Fe(II)-dependent oxygenase superfamily protein)
- AT1G15540 (2-oxoglutarate-dependent dioxygenase-like protein)
- AT1G17010 (2-oxoglutarate (2OG) and Fe(II)-dependent oxygenase superfamily protein)
- AT1G18490
- AT1G18720 (ER membrane protein, putative (DUF962))
- AT1G20270 (2-oxoglutarate (2OG) and Fe(II)-dependent oxygenase superfamily protein)
- AT1G28030 (2-oxoglutarate (2OG) and Fe(II)-dependent oxygenase superfamily protein)
- AT1G35190 (2-oxoglutarate (2OG) and Fe(II)-dependent oxygenase superfamily protein)
- AT1G48980 (2-oxoglutarate (2OG) and Fe(II)-dependent oxygenase superfamily protein)
- AT1G49390 (2-oxoglutarate (2OG) and Fe(II)-dependent oxygenase superfamily protein)
- AT1G52790 (2-oxoglutarate (2OG) and Fe(II)-dependent oxygenase superfamily protein)
- AT1G52800 (2-oxoglutarate (2OG) and Fe(II)-dependent oxygenase superfamily protein)
- AT1G52810 (2-oxoglutarate (2OG) and Fe(II)-dependent oxygenase superfamily protein)
- AT1G52820 (2-oxoglutarate (2OG) and Fe(II)-dependent oxygenase superfamily protein)
- AT1G63490 (transcription factor jumonji (jmjC) domain-containing protein)
- AT1G68080 (2-oxoglutarate (2OG) and Fe(II)-dependent oxygenase superfamily protein)
- AT1G74440 (ER membrane protein, putative (DUF962))
- AT1G77330 (2-oxoglutarate (2OG) and Fe(II)-dependent oxygenase superfamily protein)
- AT1G78550 (2-oxoglutarate (2OG) and Fe(II)-dependent oxygenase superfamily protein)
- AT1G80320 (2-oxoglutarate (2OG) and Fe(II)-dependent oxygenase superfamily protein)
- AT2G06960 (2-oxoglutarate (2OG) and Fe(II)-dependent oxygenase superfamily protein)
- AT2G17970 (2-oxoglutarate (2OG) and Fe(II)-dependent oxygenase superfamily protein)
- AT2G25450 (2-oxoglutarate (2OG) and Fe(II)-dependent oxygenase superfamily protein)
- AT2G30830 (2-oxoglutarate (2OG) and Fe(II)-dependent oxygenase superfamily protein)
- AT2G30840 (2-oxoglutarate (2OG) and Fe(II)-dependent oxygenase superfamily protein)
- AT2G36690 (2-oxoglutarate (2OG) and Fe(II)-dependent oxygenase superfamily protein)
- AT2G38240 (2-oxoglutarate (2OG) and Fe(II)-dependent oxygenase superfamily protein)
- AT2G38950 (Transcription factor jumonji (jmj) family protein / zinc finger (C5HC2 type) family protein)
- AT2G42670
- AT2G44800 (2-oxoglutarate (2OG) and Fe(II)-dependent oxygenase superfamily protein)
- AT3G11180 (2-oxoglutarate (2OG) and Fe(II)-dependent oxygenase superfamily protein)
- AT3G14140
- AT3G14160
- AT3G19000 (2-oxoglutarate (2OG) and Fe(II)-dependent oxygenase superfamily protein)
- AT3G19010 (2-oxoglutarate (2OG) and Fe(II)-dependent oxygenase superfamily protein)
- AT3G28480 (Oxoglutarate/iron-dependent oxygenase)
- AT3G28490 (Oxoglutarate/iron-dependent oxygenase)
- AT3G45880 (2-oxoglutarate (2OG) and Fe(II)-dependent oxygenase superfamily protein)
- AT3G46480 (2-oxoglutarate (2OG) and Fe(II)-dependent oxygenase superfamily protein)
- AT3G46490 (2-oxoglutarate (2OG) and Fe(II)-dependent oxygenase superfamily protein)
- AT3G46500 (2-oxoglutarate (2OG) and Fe(II)-dependent oxygenase superfamily protein)
- AT3G47190 (2-oxoglutarate (2OG) and Fe(II)-dependent oxygenase superfamily protein)
- AT3G49630 (2-oxoglutarate (2OG) and Fe(II)-dependent oxygenase superfamily protein)
- AT3G50210 (2-oxoglutarate (2OG) and Fe(II)-dependent oxygenase superfamily protein)
- AT3G58670
- AT3G60290 (2-oxoglutarate (2OG) and Fe(II)-dependent oxygenase superfamily protein)
- AT4G00990 (Transcription factor jumonji (jmjC) domain-containing protein)
- AT4G02485 (2-oxoglutarate (2OG) and Fe(II)-dependent oxygenase superfamily protein)
- AT4G02940 (oxidoreductase, 2OG-Fe(II) oxygenase family protein)
- AT4G16330 (2-oxoglutarate (2OG) and Fe(II)-dependent oxygenase superfamily protein)
- AT4G16765 (2-oxoglutarate (2OG) and Fe(II)-dependent oxygenase superfamily protein)
- AT4G22870 (2-oxoglutarate (2OG) and Fe(II)-dependent oxygenase superfamily protein)
- AT4G23340 (2-oxoglutarate (2OG) and Fe(II)-dependent oxygenase superfamily protein)
- AT4G25300 (2-oxoglutarate (2OG) and Fe(II)-dependent oxygenase superfamily protein)
- AT4G25310 (2-oxoglutarate (2OG) and Fe(II)-dependent oxygenase superfamily protein)
- AT4G25600 (Oxoglutarate/iron-dependent oxygenase)
- AT4G33910 (2-oxoglutarate (2OG) and Fe(II)-dependent oxygenase superfamily protein)
- AT4G35810 (2-oxoglutarate (2OG) and Fe(II)-dependent oxygenase superfamily protein)
- AT4G35820 (2-oxoglutarate (2OG) and Fe(II)-dependent oxygenase superfamily protein)
- AT4G36090 (oxidoreductase, 2OG-Fe(II) oxygenase family protein)
- AT5G01780
- AT5G05600 (2-oxoglutarate (2OG) and Fe(II)-dependent oxygenase superfamily protein)
- AT5G15120
- AT5G18900 (2-oxoglutarate (2OG) and Fe(II)-dependent oxygenase superfamily protein)
- AT5G19840 (2-oxoglutarate (2OG) and Fe(II)-dependent oxygenase superfamily protein)
- AT5G20400 (2-oxoglutarate (2OG) and Fe(II)-dependent oxygenase superfamily protein)
- AT5G20550 (2-oxoglutarate (2OG) and Fe(II)-dependent oxygenase superfamily protein)
- AT5G39890
- AT5G46910 (Transcription factor jumonji (jmj) family protein / zinc finger (C5HC2 type) family protein)
- AT5G51310 (2-oxoglutarate (2OG) and Fe(II)-dependent oxygenase superfamily protein)
- AT5G54000 (2-oxoglutarate (2OG) and Fe(II)-dependent oxygenase superfamily protein)
- AT5G58660 (2-oxoglutarate (2OG) and Fe(II)-dependent oxygenase superfamily protein)
- AT5G63080 (2-oxoglutarate (2OG) and Fe(II)-dependent oxygenase superfamily protein)
- AT5G66060 (2-oxoglutarate (2OG) and Fe(II)-dependent oxygenase superfamily protein)
- ATARD2 (RmlC-like cupins superfamily protein)
- ATGA2OX1 (gibberellin 2-beta-dioxygenase)
- ATGA2OX3 (gibberellin 2-oxidase 3)
- CCD1
- CCD7
- CCD8
- DIN11 (2-oxoglutarate (2OG) and Fe(II)-dependent oxygenase superfamily protein)
- DMR6 (2-oxoglutarate (2OG) and Fe(II)-dependent oxygenase superfamily protein)
- EFE (ethylene-forming enzyme)
- ELF6 (Zinc finger (C2H2 type) family protein / transcription factor jumonji (jmj) family protein)
- F3H (flavanone 3-hydroxylase)
- FLS1 (flavonol synthase 1)
- FLS2
- FLS3 (flavonol synthase 3)
- FLS4 (flavonol synthase 4)
- FLS5 (flavonol synthase 5)
- FLS6 (flavonol synthase 6)
- FMO1 (flavin-dependent monooxygenase 1)
- GA20OX1 (2-oxoglutarate (2OG) and Fe(II)-dependent oxygenase superfamily protein)
- GA20OX2 (gibberellin 20 oxidase 2)
- GA20OX3 (gibberellin 20-oxidase 3)
- GA20OX4 (gibberellin 20-oxidase 4)
- GA20OX5 (gibberellin 20-oxidase 5)
- GA2OX2 (gibberellin 2-oxidase)
- GA2OX4 (gibberellin 2-oxidase 4)
- GA2OX6 (gibberellin 2-oxidase 6)
- GA2OX7 (gibberellin 2-oxidase 7)
- GA2OX8 (gibberellin 2-oxidase 8)
- GA3OX1 (gibberellin 3-oxidase 1)
- GA3OX2 (gibberellin 3-oxidase 2)
- GA3OX3 (gibberellin 3-oxidase 3)
- GA3OX4 (gibberellin 3-oxidase 4)
- GLY3 (glyoxalase II 3)
- HGO (homogentisate 1,2-dioxygenase)
- IBM1 (Transcription factor jumonji (jmjC) domain-containing protein)
- JMJ14 (JUMONJI 14)
- JMJ18 (Transcription factor jumonji (jmj) family protein / zinc finger (C5HC2 type) family protein)
- JMJD5 (2-oxoglutarate (2OG) and Fe(II)-dependent oxygenase superfamily protein)
- JRG21 (jasmonate-regulated gene 21)
- KUOX1 (KAR-UP oxidoreductase 1)
- LBO1 (2-oxoglutarate (2OG) and Fe(II)-dependent oxygenase superfamily protein)
- LDOX
- LOX1 (lipoxygenase 1)
- LOX2 (lipoxygenase 2)
- LOX3 (lipoxygenase 3)
- LOX4 (PLAT/LH2 domain-containing lipoxygenase family protein)
- LOX5 (PLAT/LH2 domain-containing lipoxygenase family protein)
- LOX6 (PLAT/LH2 domain-containing lipoxygenase family protein)
- MEE27 (Transcription factor jumonji (jmj) family protein / zinc finger (C5HC2 type) family protein)
- NCED2
- NCED3
- NCED4
- NCED5
- NCED6
- NCED9
- P4H13 (2-oxoglutarate (2OG) and Fe(II)-dependent oxygenase superfamily protein)
- P4H2 (P4H isoform 2)
- P4H5 (2-oxoglutarate (2OG) and Fe(II)-dependent oxygenase superfamily protein)
- PAHX
- PDS1
- PKDM7D (Transcription factor jumonji (jmj) family protein / zinc finger (C5HC2 type) family protein)
- REF6 (relative of early flowering 6)

GO term: dioxygenase activity
Catalysis of the incorporation of both atoms of molecular oxygen (O2) into the substrate.
Identifier: GO:0051213
Parent terms: is a oxidoreductase activity
Child terms with annotated genes: oxidoreductase activity, acting on single donors with incorporation of molecular oxygen, incorporation of two atoms of oxygen (32); 2-oxoglutarate-dependent dioxygenase activity (120); 3-butenylglucosinolate 2-hydroxylase activity (1)
